GO term: deadenylation-independent decapping of nuclear-transcribed mRNA
Species: Mus musculus
Database: Gene Ontology annotations
Description: Cleavage of the 5'-cap of a nuclear-transcribed mRNA that is independent of poly(A) tail shortening.
Identifier: GO:0031087
Synonyms: deadenylylation-independent decapping
Parent terms: is a mRNA methylguanosine-cap decapping; part of nuclear-transcribed mRNA catabolic process, deadenylation-independent decay
Aspect: biological process
Evidence codes: IBA biological aspect of ancestor; IEA electronic annotation

Genes annotated directly (5):
- Cnot4 (CCR4-NOT transcription complex, subunit 4): involved in, IBA
- Dcp1a (decapping mRNA 1A): involved in, IBA
- Edc3 (enhancer of mRNA decapping 3): involved in, IEA; IBA
- Edc4 (enhancer of mRNA decapping 4): involved in, IEA; IBA
- Dcp1b (decapping mRNA 1B): involved in, IBA
